# adenine phosphoribosyltransferase activity

Organism: Gallus gallus
Source: Gene Ontology annotations
Aspect: molecular function
Evidence codes: IBA biological aspect of ancestor; IEA electronic annotation

Catalysis of the reaction: AMP + diphosphate = adenine + 5-phospho-alpha-D-ribose 1-diphosphate.

Genes annotated directly (2):
- APRT (adenine phosphoribosyltransferase): enables, IEA; IBA
- APRTL (adenine phosphoribosyltransferase like): enables, IEA; IBA

Identifier: GO:0003999
Parent terms: is a purine phosphoribosyltransferase activity
